procorpus contraction defective
Caenorhabditis elegans, WormBase phenotype annotations

Animals exhibit defects in the muscle contractions of the anterior region of corpus, the area responsible for allowing food to enter the corpus.

Identifier: WBPhenotype:0002204
Parent terms: is a corpus contraction defect

Genes whose perturbation gives this phenotype (1):
- inx-6 (Innexin-6): (allele) WBPaper00005996
